# vulval muscle(WBbt:0005821)

Organism: Caenorhabditis elegans
Source: WormEnrichr library Anatomic Associations WormBase 2018
Set type: genes associated with an anatomical structure

Genes (364):
aak-2, aakb-1, aakg-4, abts-1, ace-1, acr-2, acr-8, acs-20, act-4, acy-1, ags-3, aldo-1, amph-1, anc-1, anmt-1, ant-1.4, apx-1, aqp-8, arg-1, ari-1.1, arrd-15, asd-1, atx-3, bar-1, bath-42,
bicd-1, bir-1, bkip-1, C01G6.4, C06G1.1, C17E4.2, C18B2.3, C29F5.1, C35E7.4, C46G7.2, C46H11.6, catp-6, cbpl-1, ccch-1, cct-2, cct-7, cdf-1, cdh-4, ced-1, ceh-12, ceh-13, ceh-18, ceh-24, ceh-85, chup-1,
ckk-1, clh-2, clh-6, cmk-1, cnb-1, cpn-3, cri-2, csq-1, cth-2, ctn-1, cul-5, cwc-15, cwn-1, daf-19, daf-28, daf-9, dct-1, ddl-1, ddo-3, dhs-5, dig-1, dlc-3, dmd-10, dmd-7, dnj-1,
dre-1, drl-1, drp-1, dsh-1, dyb-1, dyc-1, dys-1, eat-16, eat-6, ebax-1, egl-13, egl-15, egl-2, egl-36, egl-4, egl-5, elc-1, elp-1, elt-1, emb-9, epi-1, ergi-3, etr-1, F08D12.7, F13B12.1,
F37H8.5, F44B9.2, far-2, fbxa-64, fbxl-4, fhod-1, fli-1, fln-1, folt-1, fox-1, gap-3, gas-1, gei-8, gem-1, gid-8, glb-10, glb-14, glo-4, gly-18, gon-1, gpa-14, gpa-16, gpb-2, grk-2, gsa-1,
gsr-1, hbl-1, hgo-1, hil-1, hlh-11, hlh-2, hlh-29, hmbx-1, hmg-20, hmgr-1, hrpc-1, hst-3.1, ife-4, ins-1, ins-15, ins-17, ins-21, ins-22, ins-27, ins-3, ins-4, ins-7, ins-8, inx-14, inx-3,
inx-8, inx-9, irk-1, islo-1, itx-1, jph-1, jud-4, K09A9.6, kcc-2, kcnl-2, kin-29, kin-32, ldb-1, let-2, let-60, lev-11, lgc-34, lgc-55, lgg-1, lin-12, lin-39, lin-66, lpin-1, lsm-6, M60.6,
madd-2, madd-3, magi-1, mau-2, mec-6, mfap-1, mif-2, mif-3, mir-67, miz-1, mlc-1, mlc-2, mlc-3, mlp-1, mls-1, mnk-1, molo-1, mpz-1, mrpl-18, myo-3, nab-1, nape-1, nape-2, nas-32, nas-39,
nca-2, ncs-4, ncx-2, ndx-1, nfi-1, nhr-18, nhr-22, nhr-40, nhr-76, nkb-1, nkcc-1, nlp-9, nono-1, npr-16, nra-2, nra-4, nstp-4, nucb-1, nud-2, numr-1, numr-2, oga-1, ost-1, paqr-1, pat-10,
pat-3, pat-4, pat-6, pcm-1, pcs-1, pdhk-2, pept-2, pfd-1, pfd-3, pfd-5, pfd-6, pkn-1, pnc-1, ppfr-1, ppk-1, ppk-3, prdx-2, prmt-1, ptl-1, puf-9, pxn-1, pxn-2, R02E4.1, R07E5.7, R12E2.11,
rab-6.2, rabi-1, rbc-1, rcan-1, rev-1, rig-6, rsbp-1, rsu-1, rtfo-1, sca-1, scpl-1, seb-2, ser-1, ser-4, ser-5, ser-7, set-17, set-18, sgca-1, sgcb-1, shc-1, shl-1, skat-1, skp-1, skr-5,
slc-5A12, slo-1, slo-2, smim-14, smn-1, smp-1, sms-1, snf-6, sod-3, sra-13, sri-19, stn-1, sulp-7, sup-10, sup-18, sup-9, syg-1, syg-2, T01H3.3, T03G6.3, T04A6.1, T10B11.6, T12D8.9, T14B1.1, T22C1.6,
T28B8.1, tag-348, tax-6, tba-9, tbb-4, ten-1, tmem-184, tmie-1, tni-1, tni-3, tns-1, trp-1, trx-2, twf-2, tyra-3, ubc-25, ufm-1, ugt-29, uig-1, unc-1, unc-103, unc-112, unc-120, unc-15, unc-22,
unc-27, unc-31, unc-36, unc-40, unc-45, unc-50, unc-53, unc-54, unc-62, unc-63, unc-68, unc-73, unc-80, unc-87, unc-89, unc-9, unc-93, unc-94, unc-95, unc-97, unc-98, usp-46, vab-23, vang-1, vps-13A,
vps-2, vps-22, vps-25, vps-36, W05F2.4, W06H8.6, wwp-1, yop-1, zfh-2, zig-12, zig-6, zig-7, ZK829.7, zmp-2
